Organism: Rattus norvegicus
Source: Rat Genome Database disease ontology annotations
Evidence codes: IMP mutant phenotype; ISO sequence orthology

Genes annotated directly (27):
- Adar (adenosine deaminase, RNA-specific): ISO PMID:27584568; ISO PMID:30669342
- Casp3 (caspase 3): ISO PMID:21055654; ISO PMID:24303754 | treatment, ISO PMID:27184135; ISO PMID:27693786; ISO PMID:29556195; 1 more
- Casp8 (caspase 8): ISO PMID:21055654
- Cd1d1 (CD1d1 molecule): ameliorates, ISO PMID:12626572
- Cd40 (CD40 molecule): ISO PMID:10440754
- Cd40lg (CD40 ligand): treatment, IMP PMID:11945021; ISO PMID:19914091; ISO PMID:9721703
- Cd55 (CD55 molecule (Cromer blood group)): treatment, ISO PMID:12533688
- Cd80 (Cd80 molecule): treatment, ISO PMID:29039143
- Cd86 (CD86 molecule): treatment, ISO PMID:10398149
- Cd8a (CD8 subunit alpha): ISO PMID:17113076
- F3 (coagulation factor III, tissue factor): ISO PMID:18495150
- Icam1 (intercellular adhesion molecule 1): ISO PMID:11156888 | treatment, ISO PMID:11092674
- Ido1 (indoleamine 2,3-dioxygenase 1): ISO PMID:31416389
- Ifnb1 (interferon beta 1): exacerbates, ISO PMID:15249500
- Ifng (interferon gamma): treatment, ISO PMID:11092674
- Il17a (interleukin 17A): treatment, ISO PMID:23702425
- Il21 (interleukin 21): treatment, ISO PMID:25889760
- Il33 (interleukin 33): treatment, ISO PMID:28041873
- Il6 (interleukin 6): severity, ISO PMID:25998987
- Mir146b (microRNA 146b): ameliorates, ISO PMID:23588407
- Mir21 (microRNA 21): ameliorates, ISO PMID:23544605; ISO PMID:23588407
- Nrg1 (neuregulin 1): ISO PMID:31396490
- Plau (plasminogen activator, urokinase): susceptibility, ISO PMID:19246678
- Ppia (peptidylprolyl isomerase A): ameliorates, ISO PMID:22446162
- Srebf1 (sterol regulatory element binding transcription factor 1): severity, ISO PMID:25998987
- Srf (serum response factor): severity, ISO PMID:25998987
- Zc3h12a (zinc finger CCCH type containing 12A): disease progression, ISO PMID:29043433

Disease: Viral Myocarditis
An uncommon inflammatory disorder of the myocardium caused by a virus.
Identifier: DOID:9000469
Synonyms: VMC
Parent terms: is a myocarditis; is a viral infectious disease
